Organism: Homo sapiens
Source: ChEA3 tissue library, pancreas
Content: genes co-expressed with the factor in samples of this tissue

Co-expressed genes (300):
MAFA, RUNDC3A, PTPRN, NKX6-1, MAPK8IP2, KCNH2, SLC22A17, SMPD1, MAPK8IP1, NR0B1, NKX2-2, KCNJ11, EMC10, INS, MTUS2, OLFM2, CAND2, STBD1, VGF, PRRT3, B3GNT9, GJD2, APLP1, INSYN1, TCEAL3,
BEX1, FAM222A, PGBD5, SERTAD4BP, MRGPRE, DLGAP3, UBE2QL1, RNF130, TUSC1, OLFM1, SYT5, TOLLIP, CPLX2, MAFB, LDLRAP1, ATP6V0E2, CAMK2B, TMEM179, CRMP1, TSHZ1, SYT7, LAMP1, SYBU, SNCB, SEZ6L2,
BEX4, TERF2IP, INS-IGF2, UCHL1, CDH22, CBLN4, MAN1C1, PLPPR2, FBXL16, PGAP4, JAKMIP1, SCRT1, SLC43A2, TUSC3, MEIS2, MAPRE3, NUDT9, RP3-403A15.5, BTG3, GPRIN1, ARHGAP44, CERK, C18orf32, CBX6, SEC11C,
KCNK3, PTPRN2, UBXN6, LRPAP1, SCG3, TMEM132E, FMN2, CHST8, OCIAD1, SFTPA1, SEZ6, TMEM108, OLIG3, DUSP26, RASA4, EID1, WSCD2, NPTX2, SHISAL1, VPS37C, STMN2, DMRTC1B, AMER3, SLC29A4, YIPF2,
CABP7, RP11-738O11.13, TXNDC15, CNRIP1, CDIP1, TPPP3, VWA7, SLC12A5, TMEM59, DEUP1, MAP6, DIP2C, TPD52, AC010980.2, SAYSD1, CMTM8, TEF, NEURL1, KCNK12, NAPA, CIRBP, SLC9D1, MAPT, MYO1D, ITM2B,
MEAF6, SURF4, SCGN, KIF1A, SYP, SPCS1, TMEM151A, NDFIP1, SLC6A17, PTP4A3, TPPP, OTULINL, SDC2, ATP6V1H, RORC, EDARADD, INA, SARAF, TRPM3, MXRA7, CDK5R1, BAIAP3, SSTR4, RTN1, KLHDC8A,
UBL3, PNPLA4, SNAP91, NDRG4, ERLEC1, RCAN2, EVA1A, MPP2, GRM4, INSM1, REEP2, SNAP25, WFS1, HDAC5, GDAP1L1, TMEM150C, ISL1, SLC8A2, SIL1, BSPRY, APBA1, THAP7, ADCYAP1, CELF3, HMGCLL1,
SCAMP5, MAST1, PSD, GNG4, TUNAR, P4HTM, MMP24OS, SVOP, VPS37A, LRRC10B, SPTB, GNG7, TTC39A, KCNK16, PCSK2, KNDC1, STX1A, HOPX, CDC37L1, NAP1L3, PEBP1, RPS19BP1, CDK5R2, PKIB, ZNF428,
FAM50B, ATP2A3, TCEAL2, MTCL3, SLC25A4, PNMA8B, QPCT, FOXS1, PELI3, SPTBN4, CAMKK1, IER3IP1, RP11-331G2.6, EEIG1, SH3GL2, ZCCHC18, CFC1, ATP6V1G1, PGRMC2, CXXC5, SST, ALKBH5, PNMA1, CHMP1B, TRIM9,
DNAJB2, CNIH2, ANKH, VOPP1, INSIG1, QDPR, CENPBD2P, TMX4, TBCC, RASGRF1, CFAP36, SCD5, CIROZ, BEX2, ATP6V0CP3, ZMIZ1, MSC, SYT11, PNMA2, RIPPLY2, RP11-262H14.11, HERC3, LHFPL4, FANCF, KIF5C,
ABCG1, RAB2A, TMED3, ACTL6B, ANXA7, RRAGD, TMEM63C, NLRP1, SLC6A6, BSN, EIF1, ATP6V0A1, SOWAHA, CYP2U1, SVIP, CNP, FAM174A, ENSA, LTAP1, RPH3AL, SMAD7, CEP15, CD99, SMIM19, MAGEH1,
SPRYD3, RASD1, SOBP, SNHG33, TMEM132D, ATP6V1B2, IQSEC3, KIAA0408, RPL15, CYYR1, SIPA1L2, NMRK1, FAM174B, ATP6AP1, PHLDB3, RP11-61L23.2, DHRS7, FAM3B, RXYLT1, NAP1L5, CLVS1, C11orf71, SIX2, TMEM176B, NR3C1

Transcription factor: BARHL1 (BarH like homeobox 1)
